UFM1
Homo sapiens, miEAA, NPInter mature

microRNAs (88):
- hsa-miR-4458
- hsa-miR-877-3p
- hsa-miR-653-5p
- hsa-miR-367-3p
- hsa-miR-548u
- hsa-miR-499a-3p
- hsa-miR-186-3p
- hsa-miR-1296-5p
- hsa-miR-3202
- hsa-miR-494-3p
- hsa-miR-2113
- hsa-miR-542-3p
- hsa-miR-92b-3p
- hsa-miR-363-5p
- hsa-miR-26b-3p
- hsa-miR-616-3p
- hsa-miR-7-2-3p
- hsa-miR-4259
- hsa-miR-3160-3p
- hsa-miR-214-3p
- hsa-miR-607
- hsa-miR-23b-3p
- hsa-miR-548x-3p
- hsa-miR-371a-3p
- hsa-miR-525-3p
- hsa-miR-3163
- hsa-miR-3182
- hsa-miR-1255a
- hsa-miR-1323
- hsa-miR-3120-3p
- hsa-miR-208a-3p
- hsa-miR-181a-3p
- hsa-miR-505-3p
- hsa-miR-370-3p
- hsa-miR-873-5p
- hsa-miR-141-3p
- hsa-miR-1267
- hsa-miR-4500
- hsa-miR-92a-1-5p
- hsa-miR-3129-5p
- hsa-miR-3074-3p
- hsa-miR-4297
- hsa-miR-761
- hsa-miR-579-3p
- hsa-miR-135b-3p
- hsa-miR-373-3p
- hsa-miR-1197
- hsa-miR-424-3p
- hsa-miR-199b-3p
- hsa-miR-181b-5p
- hsa-miR-495-3p
- hsa-miR-485-3p
- hsa-miR-4320
- hsa-miR-642a-5p
- hsa-miR-2115-3p
- hsa-miR-1179
- hsa-miR-346
- hsa-miR-548c-3p
- hsa-miR-150-3p
- hsa-miR-153-3p
- hsa-miR-1294
- hsa-miR-208b-3p
- hsa-miR-7-1-3p
- hsa-miR-183-3p
- hsa-miR-376a-3p
- hsa-miR-3156-5p
- hsa-miR-34c-3p
- hsa-miR-199a-3p
- hsa-miR-507
- hsa-miR-15b-3p
- hsa-miR-548o-3p
- hsa-miR-369-3p
- hsa-miR-1253
- hsa-miR-135a-5p
- hsa-miR-130a-3p
- hsa-miR-25-3p
- hsa-miR-98-5p
- hsa-miR-2909
- hsa-miR-26a-2-3p
- hsa-miR-410-3p
- hsa-miR-105-3p
- hsa-miR-520a-3p
- hsa-miR-29a-3p
- hsa-miR-103a-2-5p
- hsa-miR-634
- hsa-miR-545-3p
- hsa-miR-23a-3p
- hsa-miR-9-3p
